PMC2910789__F1
Homo sapiens, Harmonizome dataset PFOCR Pathway Figure Associations 2023

Selected IGF-axis genes that encode core components of IGF-axis upstream the PI3K/AKT/mTOR and RAS/MAPK/ERK pathway (Pathway Figure Optical Character Recognition, )

Study: PMC2910789
Link: https://pfocr.wikipathways.org/figures/PMC2910789__F1.html
Set type: pathway

Genes (10):
- IGF1 (insulin like growth factor 1)
- IGF1R (insulin like growth factor 1 receptor)
- IGF2 (insulin like growth factor 2)
- IGFBP1 (insulin like growth factor binding protein 1)
- IGFBP3 (insulin like growth factor binding protein 3)
- IGFBP5 (insulin like growth factor binding protein 5)
- IRS1 (insulin receptor substrate 1)
- IRS2 (insulin receptor substrate 2)
- IRS4 (insulin receptor substrate 4)
- MTOR (mechanistic target of rapamycin kinase)
